Gene list: REST_PFSK-1_hg19_4 (part 1 of 2)
Species: Homo sapiens
Database: Harmonizome dataset ENCODE Transcription Factor Binding Site Profiles
Set type: transcription factor binding site profile
Association: gene-transcription factor binding site profile associations by binding of transcription factor near transcription start site of gene in cell line
Measurement: transcription factor DNA-binding by ChIP-seq

Genes (4964):
ZNF521, MTG2, GLRA2, ACTN4, RBM33, ITCH, ALX1, BORCS8, TBX3, CCDC85B, REEP5, KRT10, ZSWIM7, CHTOP, HAUS1, MRPL37, C6orf120, FAM204A, RETSAT, GDAP1, CACNA1B, H3C1, ZNF3, H2AC4, METAP1D,
GNPDA2, DCAF16, TGS1, ALG1, SKIDA1, EDNRA, NUP98, TNKS2, ZSWIM1, CASP3, POC5, DRG2, PABPC4, GRIN1, ALG5, VANGL1, PHTF2, RAB32, FOXC2, MIR3184, H1-0, MIR133B, VPS72, POLR3C, POLH,
BDNF, ADGRE2, MON2, PRKAR1B, HCRTR2, CNPPD1, SIRAL1, BLOC1S1, PI4K2B, COPB2, DBF4, ACADVL, CENPV, ZBTB37, GRM4, ANXA5, CGREF1, FBXW8, TACO1, MRPS7, NOL3, RANBP2, RBM34, MLLT11, CELF6,
SP3, HDHD5-AS1, RPP38-DT, ATXN1, RTTN, ANKRD13D, CBX3, PLPP5, PARP1, LCMT2, H2BC5, LSM7, EPB41L4A-AS1, ZNF397, PEX19, KCTD20, NR6A1, ARNT, LBH, SRP9, MIR659, GPR158, PSMC3, DCP2, DPH1,
TSC22D2, AMPD2, EIF4A1, SIRT6, BSDC1, IRF9, FGFR1, SOCS5, IMMT, PRKN, MTHFSD, GART, ZNF22-AS1, ARHGAP5-AS1, ACVR1, CYP2B6, NUP42, ARHGAP29, LARP4, PRECSIT, LHX3, SNORD43, TMEM141, FGF18, RO60,
YAP1, RNF4, LOC100288842, SYT5, RBM25, LRRC59, SLC5A6, VPS37A, COX5A, NUDT22, RASA2, TMEM248, DIDO1, RPS6KB1, UBC, BDP1, FAM13B, TIMM29, ATE1, NOC3L, LINC03042, MYO5A, AP2A2, STXBP5L, SLCO4A1,
PSMD8, BRSK2, BPNT2, HAX1, IMMP1L, TAF6, PDE12, UBE2D3, ETV1, SNRPD1, RARB, ANKZF1, H2BC4, MAP3K4, PLA2G4C, NUP153, LPXN, LOC100129046, RBPJ, ZBTB4, ZNF326, FOXO3, TRIM46, ATXN7L2, MCM4,
CLSPN, SMURF1, SNORD42A, CIP2A, SMAD7, NCBP2, USP33, THAP10, FBXL18, ZNHIT3, CHAMP1, AHCYL1, CHMP1B, CHD3, MIR1539, GTF2H5, CLCC1, CMTR2, MAP3K9, SRSF2, TUBGCP2, MT1DP, SIN3A, PCDHA8, GALK2,
NYAP2, PIH1D1, YKT6, TIMM8A, PKN1, SARM1, MIR4716, TNR, CDC50A, PRR13, OSGEPL1, GAPVD1, TIMM10B, SPDL1, MOB4, SLC9A1, PAPSS2, POLR2A, SRSF1, TIMM17A, RBM14-RBM4, FOXRED1, SNAP25, OSER1, SUMO2,
RIMKLA, FAM133B, TLE4, CDRT4, UBN1, ACTR2, LYRM2, USF1, NME6, WEE1, GUCY1A2, ANTXR2, ATRX, NSRP1, PDZD2, SPECC1L, AATF, NR2C2, HIPK1, LINC00485, NT5C3B, GSDMD, DPH2, NSMAF, NPPA,
VSIG10L, BARHL1, PAQR3, EIF4G2, RBKS, NCDN, EIF3A, IP6K2, VASP, GAA, TAOK1, OARD1, HLCS, EIF4A2, KRTAP4-7, MIR1257, RGL2, APBB2, CRYZL1, MOCS3, HDGF, KCNS2, RPL18A, LINC01600, FSTL4,
EDEM1, COX8A, RCC1, CNTNAP5, WAC, MANBAL, SCHIP1, SUV39H1, SYAP1, MRPS2, ACYP1, TECPR2, NOC2L, RPL8, MADD, SINHCAF, CNOT6L, RABGEF1, EARS2, PSME4, POU4F3, RING1, ZNF749, ZNF76, FBXO27,
SRSF8, LIPG, RMDN3, DUSP12, RPL23, MMS19, MYCBP2, MRPL53, RELT, IARS1, RPS8, OPRM1, ZNF346, CCND3, PPP1R35, STIM2, NAP1L4, SQSTM1, MIR199A2, SNRNP40, ALKBH1, TIMM50, CYB5D1, CNGA3, TSPAN17,
NSMCE4A, PLEC, RPL15, JMJD6, C5orf15, RPL18, ZDHHC7, QSOX2, TYW1B, ACTL6B, CAMK2D, ATP5MC2, MAGI2-AS3, RBM28, PTPRN2, BBC3, CLNS1A, FBXL8, ERAP1, MIR3610, ZSWIM4, RNF126, DANCR, UNK, TRMT61B,
JUNB, MNT, ATRAID, NR1H2, PTAR1, TXLNB, STK17B, DDX42, EPB41L4B, GYS1, HSF1, CEACAM18, PTPN12, IDI1, RNF19A, TMBIM4, LOC284648, MIR3913-2, OGDH, MST1P2, MIR17HG, NDUFC2-KCTD14, MIR4754, C10orf95, SLC25A11,
IL10RB, RPL6, SYP, ANKS3, TRAP1, GNL3, ETHE1, PTK2, DNAI7, AKAIN1, PPP6R1, UBE2W, MARCHF7, YDJC, CKLF, MIR184, BNIP3L, DYNC1I2, ESCO2, FASTK, GATD3, WDR45B, DCAF15, ALMS1, LINC00473,
EMC6, PYCR1, SENP6, GAPDH, HSF2BP, TRIM47, IRAK1, ADGRL2, SLC7A6OS, ZNF485, LOC100506804, SCYL2, PMS1, SNRPF, RPL29, OAZ2, LDHAL6A, LMNB1, GMNN, RNF115, VMA21, USP22, GUSBP4, GSPT2, TMED9,
TAF11, NUDT21, HSPE1-MOB4, ZNF230, RCCD1, GAB2, FYRD1, TNRC6B, RPL28, YWHAH-AS1, TNFSF18, CIAPIN1, FKBP4, SLC25A33, NPPB, ETFRF1, REPIN1, MSTO2P, SLTM, ZNF275, RNF13, ABTB1, PINX1, ZNF800, SLC20A1,
NECAP1, ZNF43, TMEM222, RNF44, CCDC77, PEMT, SOX4, SNRNP25, SEH1L, BBOF1, LINC02716, DPYSL2, EXOSC1, PPCDC, PEAR1, ATF1, GSK3A, TAF3, HDAC6, HEXA, ZNF79, LOC100268168, PPP1R27, CCT4, RPA1,
NACC1, NUP54, RPL19, NDUFAF6, ERRFI1, BIRC5, LRRC28, UBE3A, ERAL1, DUT, SREK1, HM13, EMP1, LRIT2, CCAR2, H2AC25, MTHFD2, DHDDS, USP45, MANEA, HGSNAT, H3C10, ELOVL6, CMTR1, WASHC5,
DIABLO, PDHX, TMEM97, PRXL2B, PEX2, QTRT1, CD320, MICU1, ZMIZ1, LOC100505478, BTF3, PSAT1, GADD45GIP1, PPP1CC, NUSAP1, LRCH4, ALKBH2, PARVA, NDUFA11, ZNF707, PPIL1, DELE1, FRS2, ZFP91-CNTF, TFPT,
ST3GAL1, TRA2A, SNORA70, LDB1, TKFC, LPCAT1, TRMT5, SNORD101, LAMP2, TMEM209, CREB3L4, FBXO24, TSPAN4, LIN7C, FBXL12, FARP2, SCARNA2, DCAKD, MITD1, FTX, ADAR, ATF3, MACROD1, IRS2, WDSUB1,
SLC35A1, ZNF770, EXOSC8, PSMC1, ATP6V0A1, ZNF221, RAB35, IKBIP, DNM3OS, USP24, NRAS, SLC19A2, UBE3B, BLOC1S1-RDH5, GRIPAP1, COPS8, GOT2, F2RL1, PIP4K2B, CALM2, MKS1, TAF1A, PTPRR, AIMP1, SLC19A1,
FDXR, RSL1D1, UBE2Z, SNAPC2, RPL34, CLPTM1, THUMPD3, SPEN-AS1, CARD8-AS1, PPM1E, MIR4733, MBTPS2, PCSK4, FMN2, OLFM3, ACBD5, USP40, MIR3648-1, PECR, CASC3, SDHAF2, SNORA21, ATP5MK, GON4L, COXFA4,
SNORD68, FMNL2, NDOR1, TM2D3, BRWD1-AS1, NT5C2, CDR2L, FBLL1, IQCH, MTCH2, H6PD, ZSCAN29, NDUFB2, PET117, TAAR5, RNF187, LOC100133315, IFT46, SELENOF, ZNF517, ALDH16A1, PBRM1, RLF, CBX3P2, TPRN,
CNOT9, TMX2, PSMD12, AMZ2, ACAA2, OAS3, MIR4466, CHPF, NACA, KRT71, RAD51L3-RFFL, USP16, MRPS9, SHE, CCDC9, TBCC, VPS4A, RSBN1, AVL9, C17orf75, BANF1, MIRLET7A1, RAPGEF6, SLC52A2, RPS3A,
MST1, AP5M1, TRIP13, PSMA4, PTPRN, CYB5R5, HEY1, ZNF436, ZNF630, POC1B-GALNT4, CALM3, DIMT1, OGT, MLST8, MIR219B, XPO5, HEY2, CLK4, PSMB6, CBLN1, KLHL35, HNRNPR, ORC5, ELP3, TOR3A,
UGDH, ASH2L, UNC5B, ATP5PD, SMIM14, MMP16, UBIAD1, HADHA, CD276, DR1, ATPSCKMT, TPI1P2, SAP30BP, VPS26B, MED22, RNF145, TXLNA, RRM2B, DHX15, CHEK1, LRPAP1, CNBP, SAE1, TATDN3, BEX2,
RAB10, ZNF672, FLJ33534, CHAT, TJP1, SAAL1, ZNF274, POLG, MIR4470, COPB1, ZNF506, MMS22L, BLCAP, HMGN2, TSNAXIP1, KRT86, CRH, FSTL5, TIMM22, MXRA8, CARHSP1, CDKN2C, UTP11, NGRN, SNHG20,
PSPH, XAB2, SLC25A3, POLR3A, PCDHA2, DISC1, MED6, GADD45A, ARID2, CNPY4, TRDMT1, BST2, ST7-OT4, SPRY2, TNFRSF10D, AHSA2P, ZFP62, ETNK1, WDR89, RPL26, MGME1, TTC9B, PDCD2, SNX19, PAICS,
LTO1, FLAD1, SNORD88B, UBA2, SNX5, AVPR2, PSMD9, SYNJ1, ATRN, PRUNE2, SGSM2, UBE2O, SPC24, SNORD60, CCDC51, NPC1, SCYL3, NKIRAS2, ALG10, LDLRAD3, ZNF594, SLC1A5, NCAPG2, RUFY1, THOC1,
GPS1, WDR74, LSM14A, EXOSC4, HNF1A, PIGY, BRIX1, DARS2, MLLT3, ZNF562, ZNF574, NDUFS1, TRNT1, DVL3, SNORD54, HOMEZ, ZNF212, MED23, STARD7, EME2, EPCIP-AS1, TMCO1, MIR4803, CILK1, AP5S1,
COPS2, EP300, RPL17-C18orf32, GALNT18, IL4R, TMEM121B, ACSL3, YIF1A, POP4, MRPS11, MTHFS, PET100, DNAJC5B, CCDC6, SNHG7, CDCA5, TOE1, SNORA80B, NDUFB1, SYDE2, COQ5, CHUK, INTS8, UQCRQ, CAB39,
H2AC17, IDE, FNBP1, NAAA, PIP5K1A, GRIN2A, CARS2, NEFH, DALRD3, BTBD1, OSBPL7, EXTL3, BCAP29, UBALD2, NIM1K, DDHD2, TMPO, EPAS1, ZNF554, MIR7-3, EIF4E2, RNASEH1, IL13RA1, SCD, CPTP,
VPS25, ZHX3, SLC7A14, UFC1, KRCC1, LOC100630918, PUS1, CELF3, MTERF1, ZNF335, ZSCAN9, EPHA10, CCDC159, MRPL35, MIR3913-1, AGPAT5, NDUFC2, UQCRB, ZSWIM8, SCN8A, KIF5B, CIRBP-AS1, TSEN54, TRMT44, KLHL11,
PCDH18, SH3GL1, ACYP2, OXA1L, CKS2, ZNF431, SHISAL1, ADGRF3, PGK1, FES, HARS2, LTAP1, BAG4, GRIN3A, MIR4522, ILK, UBAC2-AS1, RMND5B, STAT6, SLC35F1, CHERP, ARHGAP1, RMI2, STMP1, TMEM175,
KLHL20, SPRED1, WDR47, MAP2K1, CATSPERD, NFIA, TMEM179, ZNF638, MIR4741, DGCR8, CCDC25, MACROH2A1, MYL12B, TUBGCP4, SOCS1, THEMIS2, COQ8B, ZNF843, CHCHD7, S100A10, PFAS, RRP36, KCNH4, ESF1, YWHAE,
MIR199A1, TRMT6, LHFPL5, PFKP, PITX3, UQCC2, PCDHA5, TSSC4, CLPSL2, ABHD15, TCHP, HSPA4, CFAP298, COQ8A, TFAM, PPP3CC, MRPL46, PNPLA6, SREBF1, SLC60A2, ASB6, ALG12, HSPE1, ERH, PXDN,
C9orf78, HNRNPH3, MIR3191, MCRIP1, LOC643770, CDKN1B, GTF2I, SEC13, ADH5, CSNK2A1, EMC8, PRPF40A, SPATA17, H3-3B, COASY, ZNF621, OSR2, LRRC24, IFNGR2, SENP7, ZIC1, FEM1A, SLC35G2, PPIL3, ZNF250,
PBK, TMEM256-PLSCR3, CENPL, TSEN15, SMIM13, ZNF777, FASTKD4, MAML3, H2AC20, TSC1, LOC286190, CMAS, SWI5, SEZ6, PRR19, SCO1, WDR1, TRMT10C, UBAP2L, KHDC4, TSFM, DDX6, MIR3190, PDE8A, AHNAK,
TMEM131, PFDN5, ECI2, RPS9, RPS21, ZNF724, PIGK, ARID4B, SZRD1, HIF1AN, WDR26, METTL26, HRAS, HDHD2, CISD3, TPD52L2, SNORA16A, MIR3651, RPS26, TCAIM, LOC100506207, SLC35G1, RHOQ, TMEM39A, CAGE1,
CEP192, ZEB1-AS1, SNORD59A, BORCS7-ASMT, NME3, GRM5, RPL13, ADAM17, MIR4738, ZNF696, PIAS2, UTP4, TPH2, E2F6, NELFB, VRK3, AGAP3, PHACTR4, GIPC1, PRMT2IP, GANC, RFC1, PUF60, MGAT1, TRMT112,
MAFG-AS1, SRRT, MTFR1L, SQLE, RAD21, UBA52, SLC39A1, MIR4523, PSMD4, EXOC8, CTXN2, SOCS6, SIKE1, GLRX3, RFNG, MIR99B, KPNB1, ALKBH6, PTRH2, NDUFB7, METTL16, OGDHL, CALCOCO2, GPCPD1, TFRC,
AMD1, NMT2, TPRKB, NFE2L2, ZYX, CDC42EP3, CRACR2A, MIR130A, MIRLET7E, KRTCAP2, AVEN, POLG2, PRMT2, NUDT9, NUP37, NAT8B, GTF2B, ST8SIA3, CETN3, RHOT2, GNPAT, MBLAC2, RNU12, SNRPB2, MUTYH,
YIPF4, RPS11, SUPT20H, MIR130B, PDLIM7, MIR3678, MIR4515, GEMIN7, RPL26L1, EEF1B2, SEMA6A, SRRD, PPP1R15B, TMTC1, FURIN, RAET1G, IRF2, UPF3A, HNRNPA1P10, NCAPD2, MRTO4, STX16-NPEPL1, MAD1L1, PAQR4, SNORA3A,
ZNF787, BLTP2, SLIRP, ABHD17A, H3C2, ATP6V1B2, MTDH, NOL7, UTP23, SLFN5, HDDC3, TRERF1, BCL2L11, NAA10, OR1I1, IFIT1B, LSM5, SHISA2, TBPL1, ASF1A, RNF213, COLGALT1, PPME1, MEAF6, SPHK2,
RPLP0, PPP6C, UHMK1, LRRC41, DOHH, NMBR, DHX29, HMGCL, NMT1, PPP2R2A, H4C1, PDSS2, LOC100506083, LOC388942, INTS12, AIP, CHAF1A, RAB33B, UBA3, SNORD4B, KTI12, BAMBI, LY6K, ICOSLG, TRAPPC4,
TSNAX-DISC1, MAPKAPK5, MYL12A, CWC25, RINT1, FHIP2B, BLOC1S4, UQCRC2, TTI2, ITPR2, SEMA3E, KLHDC2, P3H3, DDB1, ACP2, PHLDB1, NMB, HEMK2, NMS, MIR7-3HG, TMSB4X, HEXD, PFDN1, FKBP10, LRP11,
ERLIN1, ZNF593, YBX3, USP21, ALKBH3, RBMXL1, RNF138, MRPL19, PSMD14, RAN, DPYSL4, CTDNEP1, FLVCR1, ZNF688, CDC42EP2, PRPF39, ETV3, ATF4, SNORD110, TTC12, RPL39, HEATR1, TCF7L2, RHBDD1, SRSF10,
EIF5A, DDX51, ELMOD1, PDZD8, DKK2, HINFP, SART1, TBC1D14, VPS16, DENND3, GNPTG, LYSMD3, ZFP64, ANKRD37, KMT5B, ERP29, ZNF644, TRIM65, STIM1, ATAD2, STX10, ERF, HIRA, CCDC43, SCN3B,
RWDD1, PDCD4, SRRM1, DLX2, DEPDC7, SERPINE1, TIGD5, ADSL, TMA16, HAGH, KCNB1, BBS7, RPL10, ZFAT, TRIM52, PILRB, VSX1, TDP2, FBXW2, KLF10, ADO, MRPL30, HACL2, CSKMT, SUCO,
NUS1, TEDC2, ARFRP1, RUSF1, GLRX2, YARS1, PIF1, STRAP, SPRY4, CRTAP, ZNFX1, BMPR2, ZNF263, ITGB3BP, PTEN, SNTG1, KAT6A, MIR3656, COLEC11, PLSCR1, SIRPA, DBR1, KMT2C, EEF1A1, CASD1,
TTC23, USP47, GRN, CNTN2, MRPL17, CTDSP2, DERL2, SNORD50A, MIR4521, THAP9, IRF2BP2, GBA1, ACBD3, RTCA, MIR423, ARIH1, YWHAG, FSIP1, RBM12B, RPL4, TMEM151B, HNRNPD, ANK1, KARS1, STMN2,
CNOT7, PTGES3, ANKRD13C, TAB1, XRN1, RIOK1, TXNIP, ISY1-RAB43, ETV4, PJVK, ZGRF1, INTS5, MBD5, CEP112, HSP90AB1, C12orf57, MRNIP, PSMD7, HEXIM1, RIDA, ATP5PF, FKTN, MCM3AP, SAMM50, C11orf71,
INO80C, GABPB2, RPL14, NIPA2, ZNF10, TMEM116, SP6, C2orf42, USP32, CALM1, LOC100130950, KCNMA1, AHI1-DT, SLIT2, PRELID3A, SFSWAP, OPA1, NPHP3-AS1, PCDHAC1, SNHG5, GATA3, TRMT1, RNF139, COMMD1, RAD1,
CSDE1, NHLRC3, ZNF706, TRUB1, RAP2B, ARRDC3, ANAPC10, HMGXB4, MCU, LANCL2, DENR, SPG7, TAF4, SRP68, DDX21, POLDIP2, PAXBP1, TMEM259, GTF2E2, ZFAND5, CS, HSPA8, SUGP2, CCT2, NRF1,
CHRAC1, C9orf40, POR, HNRNPA3, XPO7, SMPD3, PHRF1, UBE2G2, ARID5B, SNHG32, CATIP, CDH22, SUMO3, KCNH1, PYCR3, MAN1A1, PPA1, POU3F1, RPL31, TMEM267, NFX1, TMEM79, OTOP3, ATP5F1A, NFKBIE,
RAB34, C14orf119, UBE2V2, ZNF708, CHCHD1, BET1L, HBA2, TBL1X, FAM229B, IL9, LAMTOR1, IGF2BP3, LOC648987, SNORA26, CATSPER2P1, CWF19L2, GINS4, PCSK2, SH2B3, DDX19A, DDX47, CA10, USP1, BKGD, SKA2,
GALNT9, ELAC1, ZNF579, NEMP2, LRRC40, MTAP, ZNF623, PLK1, OTUB1, NOP10, BEX1, DPP3, MRPS27, TMEM169, C19orf53, TOMM34, ZNF362, ABHD2, ZNF282, DHX36, ASNS, TMED2, GPX1, MRPS14, DCAF10,
RAB40C, SLC50A1, ITPKC, SNORA44, GPATCH1, ID1, BAZ2B, NOPCHAP1, HNRNPA2B1, APOM, C17orf58, DHTKD1, NEUROD4, TIGD1, C12orf60, APOLD1, TYMSOS, MIR3200, LOC284023, HMGN3, SNX18, SLC39A6, ZNF511, CPT2, LMAN1,
CLK1, TECR, SLC68A1, PIGW, SDF2L1, SART3, MBNL1, PRRT2, SMYD4, WBP11, VPS37C, NCOA5, BRD9, HOOK3, EGFEM1P, RAB28, NEIL3, LOC100287015, RNF168, ERVK13-1, BBS5, CD55, HSPBAP1, FBXL6, TRIQK,
TMEM183BP, BRAP, LMBRD2, PYGB, LYRM4, KLF6, HMGA1, ATP6V0E2, SFT2D1, TOR1AIP1, GLP1R, ARID1A, TMEM11, TES, LOC646471, RHEB, RPS10-NUDT3, RRP8, FBXO28, ZNF22, GRIA2, TNPO3, FBN1, NDUFB9, ENPP1,
BMF, RECQL4, SDR39U1, POU4F2, GPATCH2L, RPS6, PLCB1, CEP57, LOC729911, SDSL, TOB1, CDC14A, RNF113A, ELOA, NDRG1, RPL7A, B3GALT4, ZNF426, SNX33, TRIM67, HMOX2, OTULIN, SNORA48, SEC11C, AP4E1,
MMP24, GEMIN2, PDHB, SMAD5, AAR2, CPNE4, UBR5, BCHE, FIS1, LRRC4C, SIL1, DDX60L, H2AC13, ARVCF, ECH1, LUC7L3, USP36, SNRNP48, MIR181A2HG, HNRNPK, NUF2, CTDSPL2, SNORA17B, NAV1, GGA1,
RPL36A-HNRNPH2, MDM4, NLN, MEF2D, CIT, ATPAF2, EIF4ENIF1, SLC6A5, MERTK, PRPF38B, XKR7, SNORD58A, SYVN1, DNAJC11, DDR2, NEAT1, MRPS23, FAM219B, NR1H3, P2RX6, EEF2, GAS2, KMT2A, MRC2, PROSER1,
NRDC, LOC286094, DCP1B, DHX33, MAN2C1, RGS17, SPEN, CDC5L, ZNF276, STARD3, ORC3, EBAG9, TTC21A, LAMTOR5, B4GALNT4, EPS15L1, CHIC2, EEA1, FOXP2, INTS10, PYY2, PCBP1-AS1, KPNA2, CACYBP, LINC02880,
ZNF280C, COX6C, PRKAB2, FOXN4, TLE3, PPP4R3B, EMC4, PPM1L, THAP7-AS1, WASF2, PRELID1, ACOT9, MRPS33, MAN1B1, TUBB6, C6orf52, GEMIN8P4, LOC643923, EFCAB7, MFSD12, UQCC3, ZNF367, PREP, CAPN10, MIR1247,
KIF20B, ELOB, DRD2, KIF11, ASCC3, APLP2, RNF123, SCAMP3, EIF6, SHC4, METTL9, ARFIP1, YOD1, PRKRA, POLB, ARFIP2, NUDCD1, AGPS, SLC25A40, SERPINA10, SRPK1, ANKRD13B, PUM1, HNRNPAB, INSM2,
SBK3, SCLY, TMEM87B, SBF2, TIGD2, CRY2, RNF170, ZNF248, PUS10, ROM1, NDUFB3, VWC2L, STK17A, RAB30, GPBP1L1, GIN1, COPS9, CELF1, DIAPH1, NSD3, MED17, MIR3912, HFM1, NEIL2, RBBP5,
AZIN1, PAPSS1, PTPN18, CCNC, PCIF1, CUL2, ZNF438, ITGA5, MAPK6, RPL36AL, MATCAP1, NFASC, C1GALT1, THADA, GNB1L, CBLB, TRADD, NAA38, POLA2, LDLR, B3GAT3, UNC45A, NDUFV2, MICU3, MRPL45,
MRM2, CLASP1, RPL10A, TMEM198, SLC75A1, TRAF4, ZNF780A, H3P6, KLHL12, MYRIP, PNISR, HSPB1, LGALS1, ZKSCAN1, KHDRBS3, TMEM170B, PACRG, SHARPIN, GXYLT1, SPRED2, GPATCH2, PTBP1, EXOC5, MIR4257, PRR11,
SCARF1, DNAH1, ADAMTSL4, CCNL1, MATR3, ABCB6, HYCC2, OAZ3, MIR4519, C8orf33, REX1BD, CDC42SE2, NDUFA5, MED19, FRA10AC1, MAPDA, NIT1, FAM216A, PSMB7, MYLIP, GNG12, LRP12, TMEM145, TCP1, RHBDD3,
SNORD36B, MPRIP, KLHL7, PBX3, TMEM14A, OR1E2, STAG3L2, LAMB1, RTF1, GCM2, SNORD49A, RXRA, RPS7, RBM15, PEX39, EBF2, AKIRIN2, ZNF619, JKAMP, XKR4, SNRNP27, SLK, FZD4, GTF3C4, TRPC7,
TAF1D, SLC13A2, PMS2, TP53, PSD, CDIPT, EIF4H, SUPT6H, ZNF408, PAK1IP1, LOC100131496, EFNB1, SAPCD2, FGF11, LBX2, GPR35, DPH5, ELMOD3, REXO1, ARF1, GABBR2, WDR43, TRIM44, EMG1, ROBO4,
RECQL5, SHCBP1, ASPH, SCG3, COPZ1, SCFD1, SMPD4, MAPK8IP2, EMC1, TMEM187, PFDN4, HAUS8, FBXL5, EML3, SRRM4, BOLA3, QPCTL, DENND10P1, PCM1, PIGU, EMC2, ZBTB43, AURKAIP1, KIF18B, SVOP,
ASPSCR1, LRRC58, CELSR3, SPAG9, HOMER1, MIR212, PIAS4, MARCHF6, USP12, GORASP2, BLZF1, NAB2, EP400, SLF1, CCND1, ACOT7, BCDIN3D, ECE2, MEFV, GABRA1, SYNCRIP, RUVBL1, UEVLD, ARID3B, NIPSNAP1,
NPHP3, TBC1D30, RLIM, MIR4279, L1CAM, MDH2, ZZEF1, AZI2, ELOC, PDE3B, RAB4A, GNPDA1, PARN, AHI1, PDE7A, LDHB, FAM78B, BUD23, ACO2, NARF, IMPA1, KEAP1, MIR636, TXNRD1, TMEM179B,
PALB2, RPL27A, NDUFAF3, KPTN, CPEB2, HASPIN, INO80D, ZBED11, BUD13, POLM, IL17F, PPIL4, PADI4, RFESD, RAB9A, CALB1, HYPK, LINC01587, ZNF503-AS1, VPS53, ARMC7, PKP1, LRRC14, MAP1B, TBC1D12,
NSUN6, ARHGAP44, PRSS45P, MIR19A, EVA1A, TARS3, C1orf216, UCHL5, IMPACT, ACTR3, HIC1, DNTTIP2, DNMT3A, SAFB, USP48, TMEM68, SMARCA2, TUT1, BMS1P4, GGCX, PGLS, NME7, HTR5A, USP15, MAPKAPK5-AS1,
STAT1, SPACA5, PPIH, ERCC1, CCNI, USP4, FUBP1, LEMD2, ATP5IF1, RPF2, NOTCH2NLA, GALNS, CCDC174, NTMT1, PEX3, KLHL27, RGS7, MYMK, PRDM10, ZNF740, CTBP1-DT, TMEM69, ACADM, TUBB2A, ABCE1,
GLCCI1, NFAT5, EIF2S2, MTERF3, SREBF2, TLE6, ZCCHC2, ZNF878, FASTKD1, ETF1, TMEM165, CDK10, GSX1, HJURP, GUSBP11, FTL, SENP1, FOXC1, USP30, SNX14, SLC17A6, LGI4, KRT19, CCNA2, LEO1,
SLITRK1, TRPM7, LYAR, DYRK2, ISG20L2, COX10, MEPCE, PFKM, TBL2, ENGASE, SIX6, LSM1, MIR1208, GPR157, UNC13A, PRDM10-DT, RASSF5, ZDHHC22, NOM1, ZNF180, ZNF490, SNORD28, MRM3, PIK3R1, SERTAD3,
SLC38A6, PSMA3-AS1, TDRD10, ATP5F1D, RABEP1, FAM24A, ENOX1, ECSCR, POT1, CSPG5, STRADB, FBXO21, C6orf62, DNAJB2, NAA20, PRRC2C, CADPS, C19orf73, METTL25, SNORA78, MYH7B, NCAPG, MEX3C, SNORD95, PPP1R8,
BORCS7, SF3A3, STRIP2, MRPL32, GPHN, ZCCHC17, PLPP1, CUTC, WDR27, CLTC, CDK5RAP1, CZIB, H2AC15, ST7-AS1, RANBP6, HBQ1, ADARB1, RIMS2, UTP3, DTWD1, TPK1, ADCYAP1, EMC9, MSL2, PRDX5,
ZNF384, UNG, RAB24, KMT2D, SCG2, ZSCAN16, DDX46, ZNF34, DAB2, ST7L, TMEM268, LOC100507217, FARS2, CALCB, HERPUD1, GDF11, RSL24D1, TNRC18, ITPRIPL2, AP3S2, CKAP2, RAB18, ZNF738, WDR48, RPL35,
KYAT3, CPSF7, SRM, TIMP1, FASTKD5, SNHG6, DRD3, GABARAPL2, RANBP3, CYTH3, NDUFA10, MRPL20, CAHM, UIMC1, UBL3, RPS27, DIO3, UBL5, INTS1, COA6, CFAP299, TLCD1, RARS1, DDX39B, TBCK,
DNAJC3, TOX3, ZSCAN4, TMEM138, BEND3, CINP, CLK2, CLUH, RPS4X, MDN1, VPS33A, PARK7, HCFC2, EIF3B, RPL13AP5, DHRS13, TEPSIN, WT1, MAN1A2, NDUFS4, CLASRP, SNORD15A, ASAP1, NDUFA1, C18orf32,
KCNC1, OGA, C2orf76, NUDT5, NDC1, CRMP1, ATR, XRCC6, PDGFC, C21orf58, H1-2, ZSWIM5, NPAS4, HCN2, KDM7A, MOV10, METTL25B, MIR301B, PSMA1, CNP, ZNF292, PRH1-PRR4, SCAF8, D2HGDH, TMEM132E-DT,
NIF3L1, SELENOH, SNORD24, SNORA50C, LACTB2, CDS2, FANCM, PLBD2, HLTF, DNAJB1, ESCO1, COX11, ZCCHC8, WDR82, CDC37L1, RNF122, USO1, PPP3R1, SNRNP200, PDE6D, RCE1, RAPGEFL1, CHCHD4, TMEM65, URGCP,
RNU4ATAC, SLC25A37, CTNNB1, TAF15, FUS, KDELR2, RBMX, RAB20, VPS37B, GARS1, PLEKHO2, TRAF6, SNORD49B, ACD, AMACR, SPTY2D1, OIP5, GRM2, RTN4, PCBD2, CARTPT, SCNM1, RTL10, ATP6V1H, MRPL44,
IPO13, RYR1, POLR3K, DCUN1D5, WTAP, ORC4, PANX3, SRSF3, PPFIA3, NEK7, LOC344967, TUBD1, BSX, RPS16, DLK2, NXPH1, GUCD1, SMARCA4, CASKIN2, ZNF697, SCLT1, CYP4F29P, SLC36A4, NMI, S100PBP,
MBOAT1, TJAP1, TCEA1, NUDT3, ICE2, TBC1D20, PAFAH2, CRYBA2, CXXC4, RSF1, C1QBP, NAA25, C11orf24, COMMD5, TRIR, RTN2, PLD6, ARMCX5, TNFRSF4, RNF19B, LMBR1, C2CD3, COX4I1, ODAD4, MIR4727,
DLST, LOC440600, NUDT1, LIN9, MIR3175, DEPDC1, ZNF784, ANKMY2, MIR1915, NEK4, PCGF2, RRS1, CCDC86, CHST10, SELENOI, CEMIP, CCDC57, RPLP2, LOC644656, ABHD17B, TMCC1, MASTL, LINC01816, ADAM28, ANKRD17,
RANBP10, EIF4E, PRPSAP2, PAFAH1B3, RPAIN, PIGB, PTPN11, ZNF436-AS1, SGMS1, CLVS1, PLPP3, CHKB-CPT1B, CRB2, FAHD1, ACACA, AGA, HPCA, CRIM1, ARMC6, TOB2, GNL3L, SERP1, PTS, MPV17, GINM1,
ZNF778, RPL22L1, WT1-AS, SCN1A, TRAPPC11, ARHGEF11, SERTAD1, MIR4690, MCEE, GTF2F2, CPNE1, ACTB, DCTN4, NDUFS7, KLHL42, SC5D, TLR6, SNORD46, PMS2P1, RAD9A, FOSL1, LARP7, PCBP1, LRPPRC, NAB1,
DYNLL2, NHSL1-AS1, LGR5, PRKCE, CDC14B, AGFG1, DCLRE1C, EIF2D, RPS14, DNAJA1, COQ4, ZC3H3, GGPS1, CCNB1IP1, LRWD1, YWHAZ, UBAP2, AP3B2, SPNS1, LDHA, CEP350, SLC16A1, DOT1L, ECI1, TRAF3IP2-AS1,
TAOK3, HEBP2, ANKHD1, UBE2D2, LRRC37A3, PPP2R1B, MIR4449, WASL, EIF2S3, UBASH3B, ZC3HC1, RPL24, TMSB10, ZNF77, SEZ6L2, NUDCD3, AIMP2, MED24, DMAC2, TMED4, MIR3687-1, ZC3H15, SF1, SRA1, SON,
VIRMA, ERLEC1, IP6K1, SAMTOR, CHTF8, KLLN, CCT5, LSM10, BROX, LOC339166, MYDGF, ELAVL3, GSS, TMEM9B, UAP1, SLX9, DEF8, YJU2, GTPBP1, FMO4, JUND, GLRA1, TEFM, PTPRO, WDR75,
PARPBP, PTDSS1, DNAJC1, JADE1, DCTN5, PLD3, ODC1, PRIMPOL, RASL11B, NABP2, NUP43, CTSC, COX7A2, CCDC92, ELOVL5, ID2, H4C12, CREBZF, MRPS16, MIR1538, TXNDC9, YARS2, SLC38A10, HEXA-AS1, REST,
LOC100507557, TAF6L, NFYA, ZNF26, CSNK1A1, BABAM1, DDX31, MNAT1, MYO9B, RPF1, CTSB, GAREM2, PHIP, FGD2, KANSL3, LINC00339, DDX17, SCN2A, RAVER1, ZNF691, SMC5, DDI1, AIDA, IDH3A, NDUFA7
